# FOXA1 26457646 ChIP-Seq LHSAR Human ProstateCancer

Organism: Homo sapiens
Source: Enrichr library ChEA 2022
Set type: target genes near binding peaks of a transcription factor in ChIP experiments
Resource: https://maayanlab.cloud/chea3/

Genes (2020):
VPS52, RNF130, SOS2, INTS9, ZNF302, CDK4, IFRD1, STING1, MCM7, DDX49, UNC5B, ZNF627, CDK5RAP2, ZNF844, GLO1, CFAP410, UPF2, BYSL, ZNF837, TSACC, MEPCE, TRPC4AP, CALD1, DNAJC12, HNRNPLL,
NRSN2, ZNF785, TAF12, THOC1, PTDSS2, ZNF282, TRNT1, SLC35B1, BCL2L13, MORC3, GRAMD1C, RRP12, MAB21L3, VPS26C, SERTAD3, PNPLA8, ZP1, FZR1, REV1, PIP5K1B, KAT5, ABAT, GPR107, CYSTM1, TLE5,
CREB3L1, ZSCAN32, ARHGAP6, DHX8, SUN1, DEPP1, ELL, MCL1, RPS20, GPRC5C, BTN3A3, HOMER1, CHAMP1, CDIP1, MAP2K7, KRT4, CHTOP, ATF4, ATP6V1C1, TPD52, RPL23, HSPH1, FYCO1, MDM2, ADGRF3,
KRT8, NDUFS7, CNOT1, DGUOK, SLC26A2, CLTC, ATP8B4, COL16A1, FAF1, GNPTG, RMND1, IL6R, FAM107A, ZCWPW1, ATF6, PLA2G4B, ZC3H15, ENTPD5, GINM1, RPL19, SUPT4H1, ZNF613, IFT74, UBP1, PHF3,
ANAPC13, RFX1, DUSP14, NNMT, EMSY, ATF2, COPE, BCLAF1, TRIM26, PLEKHM1, HEBP2, CEP162, PLD1, MPHOSPH8, BAG6, ZZEF1, ILF2, VAV3, FLAD1, SRSF7, MOB4, TRMT44, DNLZ, KCTD11, GLI3,
ZBTB42, LPXN, LGALS8, IBA57, PRKACA, DDX17, CLDN4, CBFA2T2, TSLIG1, SCNN1A, INTS5, ETV5, CASC3, WTAP, OCEL1, CKS1B, ABHD16A, SPATA33, AHNAK2, STX3, SND1, YJU2, KLHL41, DDX51, EIF4EBP3,
TMEM41B, XPO1, AFF4, AKT1S1, STK35, SARNP, ERGIC2, PI4K2A, DNAJC10, CREM, COQ10B, LRRC56, PPP2R1A, ENO1, SERINC3, PATL1, NAF1, CPEB4, THAP8, CFLAR, KRT86, HNRNPF, DPP9, COQ8A, KLF7,
SS18, USP36, SLC20A2, CRTC2, GTPBP3, DPAGT1, KLHL18, APOD, LARP1B, ARID4A, SMPD1, ZNF558, PARP6, TMEM135, SYVN1, EIF2B2, PPP1R8, RUFY3, AAAS, SLC25A32, MXD4, CCT8, MED18, DNALI1, DCAF1,
AUP1, STAT6, INO80D, CYFIP2, APC, HOPX, RPL27, MAP4K5, TMED1, OXSR1, RFC1, ANKMY1, PHAX, MINDY2, B9D1, OVOL2, RPS11, LDLR, TFPT, ISX, PKM, GTF2H1, PNLIPRP3, KAT7, ANP32E,
AVPI1, MRPL34, CHEK1, BEST3, IFT140, PA2G4, HES4, HDAC4, PRRC2C, LAMP1, DHRS3, CYP3A43, GTF2H4, EAPP, RPL26, SMOC2, PTOV1, NENF, POPDC2, TAMM41, GOLPH3L, ZBTB45, SRP54, CCDC60, BET1L,
RAD9B, TGIF1, SLC39A8, KLF2, GRK6, EMP1, GP2, COPS4, PIH1D1, FAM53C, ZSWIM4, RFFL, SUMO3, FFAR2, PHLDA2, UST, INAFM1, POLD3, ZNF764, UFL1, AHNAK, CNOT8, LSM2, TYW1B, ARNT,
FBXL18, PPIH, TRAF7, SMIM31, ICE2, TEAD1, PRKG2, PRR13, FKBP2, SPG11, PLIN1, LNPEP, RELA, DRC8, PPP2R5E, RAB5B, NFKB1, KMT2A, PRMT5, H2BC4, INO80E, HSPA5, MED24, HMGCR, URGCP,
TRMT1, ATF1, AKR1D1, RBBP6, UBALD1, YWHAE, AURKB, GYS1, TRMT10A, KRAS, RPS26, PIP4P1, MYO15B, CC2D1B, VIPR1, CCNE2, SLC35D4, CIC, METTL9, LRCH4, ARL9, DNAH8, SQSTM1, TBC1D3, TP53INP2,
MCOLN1, LSG1, DNASE2B, FUS, RPS10-NUDT3, H2BC11, INTS1, RPF2, ETF1, CLDN8, GPS2, ZNF782, ZWINT, GPANK1, CDK5RAP1, SLC39A9, AARSD1, EPB41L1, TM9SF3, TMEM102, TAF10, ANKRD28, CCDC124, TNIP1, ZNF212,
ATG2A, VWA3B, MUC20, TMEM184A, GGACT, OSBPL6, PPRC1, CARM1, ESRP2, PUM1, NFKBIZ, ANKRD30BL, LTBR, PTPA, SOCS2, LRPPRC, RBM42, NRL, ALG14, RAD52, PNRC2, WIPI2, ERICH6, PDCD6, SBDS,
BPNT1, HSPA1L, RPN2, LRRC41, CEP57, TCTA, PPARD, IRF2, AIG1, KAT8, EIF3B, GADD45A, STARD3, ARL8B, RPS15, ARRDC2, PIGK, PPP2R2A, ZC3H7A, GOLGA3, SKA2, ACAD10, BCO1, HSPA1B, SLC25A44,
LONP1, FAU, ZNF787, JMY, GTPBP2, IP6K1, ERGIC1, GMEB2, TMPRSS13, ZG16B, TEPSIN, ENGASE, ARAP2, APBB3, TRPV6, R3HDM2, PHC1, LPAR6, RBBP8NL, LDB1, RASGRP3, CAND1, YY1, STX19, SLC30A6,
TRIM5, ZNF763, CCDC159, NUCLEOLIN, SPATA2, ZNF140, ATP5F1B, TBL3, FAM107B, PCIF1, SYS1, PRKAR1A, RBL2, RNF220, TMEM79, APH1A, PPP4R3A, XRN1, ABT1, MCCC1, DPP8, LUC7L2, STAP2, ZNF879, TRUB2,
DHDDS, SLC7A8, MCM4, MBD1, SLC25A51, UTP25, RNH1, GNAL, ANKRD40, EHBP1, SLC25A28, FAM53B, ECI1, VIRMA, IDH2, RMDN3, WDR74, NUF2, ZFHX3, SLBP, MFSD1, RLF, SREK1IP1, CDKN1B, IFNAR1,
STT3A, ZDHHC5, ARRDC1, TRIM33, RING1, SERPIND1, PAK6, FOXP1, ZBTB20, CYP27A1, MIA3, FOXO3, CLSTN1, STRIP1, FBXO28, TFF3, CSNK1E, ANKRD10, TDRD12, SECISBP2, SYBU, SCAND1, OMA1, RUMY1, PUM3,
CD63, PRPF18, CA8, NSUN4, BCAR3, UGT2B11, TPRKB, FUT5, IRX4, UCHL5, RER1, TCF3, TMCC1, RIPK4, SLC25A33, PSMD3, PSPH, PLEC, GNB2, TOMM40, FUNDC2, APOL2, SRSF6, SERTAD1, EEF1B2,
ORMDL3, SGCD, G3BP2, CD177, CTXN3, GOLPH3, FNBP4, TTC3, TPRG1L, NR1D2, CSRP1, SNRPD3, MBTPS1, TMPRSS11F, WDR12, NUP153, RBM19, CCDC174, ACAD9, SOAT1, ACOT7, CCT6B, RSRC2, EIF2B5, PWWP2A,
RPRD1B, VHL, SCYL3, KRTAP26-1, KHDC4, ZFC3H1, ST6GALNAC1, PTK2B, RAB5IF, TIPARP, SLC35A5, COA4, PRKAG1, METTL23, MTFP1, CHMP4C, CASP4, GRAMD2B, GADD45B, PFDN6, BCAS1, TTI2, NBPF15, PARL, CEP192,
H2AC20, PNPLA7, ALDH3B2, OSGEP, ADH7, SUCLA2, VILL, PCMTD1, SERINC4, CDK13, DHX16, TLE4, VDAC1, DDX59, LMBR1L, GPT2, TNPO2, CDKN2AIP, MRPS10, SLC4A2, TPP1, ZNF410, PRRC2B, LSR, CENPM,
SCAF1, DDX19A, NUP210L, HSPA2, CD82, BLOC1S3, KDM2A, GLOD4, GIPC1, ZNF582, TAF13, WBP2, TNRC18, ZNF510, SYTL5, ULK4, SLC22A4, SLCO1A2, PET100, SDHAF3, HLA-E, NUP188, LNX1, ZNF709, MPV17L2,
ANKRD36B, PDXDC1, EYA2, EIF3K, NFYC, SRP72, RDH11, HGD, POLR2I, RLIM, EIF4B, ATP2A2, ADGRG3, EPHB6, GOT1, ZBTB7B, ZKSCAN2, PTBP1, BICRA, DDX52, LAMTOR1, HYAL3, RUVBL2, CARNMT1, SCAF11,
PTPN23, ADAM17, RAB8A, HEXIM2, YY1AP1, TMC5, CAPN10, TMED5, CYB5D2, POLD4, PPP6R1, C1S, GLYATL1, PDE4B, RABEPK, PDCD4, MS4A8, PRRC2A, SPTLC1, SNRPB, RPL24, CRK, OPA3, DDI2, ROPN1B,
TMEM212, TRIB1, SELENOW, SLMAP, HSF1, METTL15, EFCAB14, NAPA, UBE2M, ARIH2, SLC45A4, SUPT5H, ATP6V0C, SLC25A36, GCSAM, ETV1, GREB1, NME6, NFKB2, CXXC1, SORT1, ARMC1, WDR5, CREBL2, MPZL3,
MAP3K13, FBXO38, B3GALNT2, NXT2, EMG1, BCAS3, UGT2B28, ELOB, TIA1, NEU1, RPL23A, RPL18A, VPS18, FEZF1, PGLS, DCAF6, EPM2AIP1, HSP90AA1, ING1, LFNG, KAZN, HIBADH, MIGA2, SLC25A45, CGRRF1,
WDR44, COMMD4, EIF4A3, IST1, BCL10, FTCD, CDCA5, BLOC1S6, SIK3, CAMKK2, SNRPC, EIF4A2, MOGAT2, H4C3, TSC22D3, RBM39, GSTP1, PAFAH1B2, CCNG2, ATP5MC2, TACSTD2, UGT2B15, SPPL2A, SLC22A10, ENOX2,
ZNF565, HNRNPK, CDK19, HES1, BOLA1, MTOR, SPHK2, TOB2, ATAD1, SEPTIN7, DUSP6, PSMC3, WDR13, YTHDF1, LIPT1, RNF115, YPEL5, PANK3, GGPS1, HINT2, NUP42, WDPCP, FBXL8, ISG20, SMAP1,
ZNF76, OGDH, SPAST, NCAPH2, TTC32, RAB27A, TERF2, ATG7, LEMD2, ATP5MC1, BRF2, ESCO1, BFSP1, NSMCE2, PLEKHG2, KDM6A, LSM14B, PSMB2, ZNF791, ANXA7, FOXA2, SF3A3, RORA, FAM219A, RNF13,
COPS7A, OPA1, TIMM44, DYNLRB2, TTC31, MRPS35, TRIQK, ARHGAP1, FAM76A, SHF, ZNF823, HSPB1, TMEM59, COXFA4, NDUFA11, ANKUB1, USP32, CFL1, METTL26, RPSA, CLK2, ANKRD22, SNAPC2, ZC2HC1C, PLA2G2A,
CSTF1, CDK12, CRYAB, PTCH1, WBP2NL, LRRC27, ME3, ADD3, SLC9A1, ZC3H11A, CDKL3, VPS4B, RAB30, RNF167, USP8, WDR89, WBP1, PIK3R3, ZNF362, RPS6KA5, CYCS, PDK4, FSHB, GFRA3, PUF60,
MRPL11, NWD1, NR4A2, RALGAPB, SIRT6, HNRNPA1, CAMLG, FAM13A, CLPTM1, ABCB9, TNRC6B, SPATA20, H3-3B, CTNS, COX14, USP34, ELF3, MXD1, IMPA2, KIAA0408, CANX, STARD13, RNF223, CLUH, C1QTNF6,
NRBF2, WDR81, RSBN1L, PHF1, UBE2D3, ACVR1, SFPQ, MCAT, ZNF274, SLC2A11, RPS6, CCNI, B3GAT3, FDXR, SKP2, MEN1, AHCYL2, AMN1, TUFM, SNX16, DDAH2, DNAJB12, TFAP4, STIP1, FAM185A,
LRIG2, MPC1, ETFA, ARFGEF1, BEGAIN, CDC42EP4, FAM222A, RNF19A, TSSC4, RIOK3, ZNF446, NXT1, ZSCAN20, SNRPD1, ZNF768, RPS6KB2, RRP9, SEPTIN2, ARPC3, ANKRD12, MZF1, ZBTB14, ATAD3A, WRAP53, CAPN8,
POFUT3, GAPVD1, ZNF687, ERBIN, TAB3, WASF2, EFHB, AASS, TIMM22, SLC25A10, ARHGEF26, EIF1, ECD, PLD6, ZNF331, GART, CYP2R1, NDUFS2, EIF4H, CLN3, USP17L27, REXO1, RASA3, ATMIN, RPL22,
ANKRD53, ANGPTL4, NUDT3, RBM6, MAP3K7CL, ZNF292, EGLN2, BAZ2A, RAPGEF4, MRPS7, PRR14, ALDH6A1, GABARAP, MAX, FMC1-LUC7L2, VEGFC, PIGO, FBXO46, NME7, MYCBP2, COG4, POLG, CHMP6, FCHO2, CREB3,
BZW1, SLC7A2, TRIM69, LENG8, MAP9, NCOR2, POP7, MDC1, LRP10, NFU1, MAPK8IP3, UQCR11, IFT43, ELMOD2, SCGB2A1, PRKRIP1, SIRT1, RPS5, ZNF649, HAT1, AKNA, RBM14-RBM4, IPPK, EML6, GNPDA1,
DAXX, RAPGEF3, ZNF527, PRKAR2A, SMAD7, CTNND1, HOMEZ, NEDD4L, B2M, TIMM9, RPL35A, NUP85, ZC3HAV1, HMOX2, MIS12, INTS6, CENPO, PARK7, GSK3A, MCC, SNED1, LRRC36, PCSK5, CHCHD5, IKZF3,
VPS33A, ZSWIM7, ZNF324, CCSER2, FDFT1, TTC16, INO80C, BAHCC1, PSMD9, ATXN2, ZNF497, E4F1, KDSR, RRN3, PIM1, INKA2, H2AX, MAPKBP1, PKN2, TMEM18, ITGAM, UTY, MTUS1, TARS1, ZNF473,
CLNK, HSP90AB1, TBL1XR1, NDUFS8, NAA35, GADD45G, ZNF132, FBXO15, UBALD2, NCBP1, RND2, ACOXL, FKBP15, ZNF574, PPP2R3C, UBR2, AASDHPPT, DNAJB4, BATF, MSL2, BLNK, SRSF4, RGS3, CRADD, DUSP22,
RPS3A, AUH, RALY, RPS29, SDR39U1, CAPRIN2, KIF20A, POR, GTPBP1, PRKCI, TOR1AIP1, CNBP, HOXC4, TMEM266, STK40, MAP3K3, ANKHD1-EIF4EBP3, NUBP1, NXN, NEK9, MAFK, GALNT10, ZNF181, NBAS, RPS14,
UFD1, BSG, UTP3, UPK1B, MIS18BP1, H1-2, CTDSP2, PAXBP1, ITGA4, SLC25A26, MRPL17, MAP7, SLC44A4, H2BC8, PHLPP1, EXOSC9, ZBTB40, BAIAP2, COL22A1, PARS2, FRA10AC1, MSMB, BHLHE40, AFF1, ECT2,
ANK1, SKP1, DUSP1, NFE2L1, RRM1, CENPS, MAML3, CENPU, RBFOX2, RAD23A, SLC60A2, HSPA1A, SRRM1, FRAT1, MRPL54, SRFBP1, DNAH12, DMRTC2, GPR137, DDX41, SLC33A1, KNL1, GLIS3, CTDP1, MFSD6,
PPP1R7, MIB2, SLC37A1, SOX12, ASPH, MEIG1, ANP32A, TBL1X, COPS2, POLR3E, PIK3C2A, RFESD, STEAP2, MCEE, PEMT, PDSS2, OTUD1, HMGB2, PPP1R3F, ATP13A1, RAB1B, HOXB13, INTS10, PTPRH, GDF15,
TBX15, LIN37, SPDEF, FZD1, PPM1K, DNAJC30, TBX3, SPIRE2, EHD4, GRAMD1A, H2AZ2, UBE2W, FAAP20, PCNT, CNPPD1, ZWILCH, PSMC4, TSPAN4, PTPN1, STX4, PPIP5K2, KDM3A, TMEM167B, ESR1, SEC13,
COA6, TESK1, ING3, IWS1, CPEB2, KAZALD1, WWOX, RPS12, CSNK2B, MBD4, KLHDC3, SGMS2, LZTFL1, FOXK1, HABP2, ABHD4, WAPL, ANO7, TBCE, CCNYL1, PLPP5, PIM2, CREBRF, FOXP2, WDR48,
NADK2, RUMY4, KLKB1, FBRS, SIAH1, NOP53, MYO6, TAGLN2, TRAPPC2B, PTP4A1, ALG9, CDC42, CMSS1, ANK3, MPDU1, COQ6, PPP1R3E, HSPA8, EIF2B4, SOX7, LCP1, NOLC1, RIBC2, CHSY1, PCBP2,
DEDD, MED15, RPL7A, KANSL3, RERE, MMAB, PYROXD1, YTHDC1, CCDC6, MFAP1, SPTY2D1, PPP1R35, PRR15L, BIRC2, MBOAT7, TIMM10, RACGAP1, RAP1GAP, YWHAQ, IDI1, DNAJC5B, SMARCAD1, TTYH3, CRISP3, INTS4,
WDR83OS, NR4A1, ST7L, MAZ, RPL41, BCAS2, SRF, UBA52, EIF2AK1, FTO, SPAG7, OSBPL2, ASB5, WDFY2, ZNF451, NEK4, RAB7A, SAE1, GRHL2, FRMD4B, NOL11, OTOR, GOT2, FOXQ1, NT5C,
ATP2C1, HIF1A, CDK16, CHP1, FHAD1, BRWD1, RANBP2, LACTB2, BLVRB, RPLP2, FAM76B, SMIM15, SRSF5, PSMD14, EHF, BTRC, MDH2, TK2, ESYT1, CCNH, VPS11, UBQLN1, HAGH, DPP4, CLCN7,
WDR36, COX4I1, RNFT2, UBE2Q1, CMC2, ZNF8, DOP1B, PSMD1, FHL2, ASCC1, DNAH5, RASGEF1B, COX16, S100PBP, TBP, ACD, ID3, IL1RN, SLC26A5, ZNF460, KIFC1, USE1, FRAT2, ATAD2, RBPJ,
AGAP3, HIVEP2, SLC39A10, USPL1, JPT1, ZDHHC17, AGBL1, ZZZ3, GABARAPL1, RBM5, KLC1, LRBA, LDAH, PIK3IP1, FOSL2, ZNF106, SBNO2, REPS1, TLCD1, RHBDD1, SERINC5, BRCA1, TRPM8, ATAD5, IMPDH2,
RSBN1, CCDC82, CRAMP1, TRMT112, HNRNPL, PFAS, STARD10, LRIG1, ANAPC2, SLC35B4, NOP56, ARFGAP2, GATC, TCF19, NXPE1, PMVK, CTBP2, SIRT4, MED16, MRTO4, COG3, HNRNPU, ZNF761, IFITM3, ASB6,
AGAP5, TGFBR2, SGSM1, RABGAP1L, ASNSD1, EIF4ENIF1, PEX11B, KIF25, RRAS, SGO1, TM9SF4, CD55, LRRC25, GARNL3, HYKK, TBC1D15, FLOT1, INTS14, PTGES3, FBXO22, HNRNPUL1, NRM, EIF1AD, SNX11, SMAD6,
FGD4, COQ7, EXPH5, CCDC200, ITPRIP, EFNA1, PPP1R11, COL21A1, CD2BP2, MRPL24, EIF3I, PUM2, SLC38A7, NOCT, ALDH4A1, ZFP62, EXOSC5, KLF10, KLHL12, FASTKD2, ZNF385A, TREX1, DDIT3, ANXA11, SPAG9,
PHKB, SPNS1, PGP, MBTD1, ARRDC4, FLNB, TRIM14, ATXN1, TRIM28, CTPS1, PPDPF, SGK3, FBXL19, CAAP1, PRPS1, CDK2AP2, RPL3, PCNP, HMGCS2, SDE2, SASS6, QPCTL, RNF213, RAB10, GPN3,
NEURL4, TARP, KPNA6, APAF1, TRIM7, TMEM259, PAIP2B, RUFY1, ATIC, PLSCR1, USP1, CLCN3, EPC2, FRMPD2, SLC25A37, SCAMP2, ELOF1, TXNDC17, RNF26, FOXRED1, MTHFD2L, DCP1A, DNAJC16, KCTD5, LMO7,
NUBP2, SOD2, PPOX, RBM25, COQ8B, HDGF, IDH3B, GGA1, DEAF1, RPL21, ITPRID1, EMC3, MAP3K14, TUBB4B, EIF3D, FAM8A1, CTNNB1, ATM, TMED2, ZC3H6, AGFG2, PAX6, SEPTIN9, RBM47, SYCP3,
EIF4G2, NGDN, ZNF484, GTF3C2, ATP6V1G1, INPP4B, SETD3, DHCR24, MYH9, GALT, COX7A2L, VEZT, CDC25C, FKBP5, AKAP8L, NUMA1, TAF9, PHACTR4, SYMPK, KLHL28, UGT2B10, CUTA, CHRNA2, ZNF148, MARCHF10,
EEF1A1, PRRC1, MRPS11, COPZ1, HDAC1, EPRS1, GCDH, PPP1R10, SF1, ANO4, TRIM38, JUNB, YIPF4, ZNF689, GPATCH2L, GPD2, ARIH1, IL22RA2, PES1, ZNF621, VWA2, NELFE, NAGK, STAT3, ABCA5,
SZRD1, GRK4, CDH26, DDX5, DUSP10, KPNB1, BRD3, CYB5D1, TDP1, SLC3A2, PCED1A, TSLIG3C, CCDC163, COL6A3, LARS1, CXCL9, HIKESHI, NOP58, MLLT6, ZFAND4, DHTKD1, JOSD2, ZFYVE21, ACSL1, TINF2,
ZNF3, TUBA1B, CCDC68, EEA1, ECH1, ZBTB10, TENT4A, CD320, TTC1, TMEM128, CCAR1, ZNF442, POC1A, TMEM87B, SENP2, TRMO, TPT1, ARFGEF2, SEC16A, NAGLU, TMEM222, TMEM140, RPL13A, ATP6V0E1, CHFR,
NAA50, TJP2, CHAF1A, CCDC57, KRTAP3-1, ATF7IP, FMN1, ZNF543, TFF1, PPP4R3B, SELENOP, EXOSC2, MELTF, LAMTOR2, ARHGAP32, FBXO34, ZNF688, ELAC2, KMT5C, RAF1, MTMR14, ZMYND8, CCDC88B, ATP6V0B, FUZ,
PLA2G6, ZBTB37, TPGS1, RPS19, SMARCA1, CCNT1, HSD11B1L, DLAT, DYNC1I2, SAMD4B, TCF4, THRAP3, PGAM1, NFATC2IP, IPO7, ADGRL1, SINHCAF, EZH1, LARP7, UMODL1, GRHL1, PSMB8, USP39, FRAS1, BACH2,
PPME1, LYSMD1, CNGA4, AASDH, PNISR, BSDC1, HACL1, TLE3, EVA1C, WIPI1, DEK, CMYA5, TBC1D10B, NEURL2, MFAP3L, OARD1, ZNF585B, TRIM29, NPLOC4, ZNF575, CDKL4, ZNF24, MTMR4, NDUFB3, PCNX2,
NFX1, CFDP1, MFF, SP1, ZNF891, CP, AKTIP, JPT2, SDF2, ITFG2, RAB33B, FXR2, H4C2, ATRAID, MS4A7, MYO10, DYNLRB1, TRAPPC8, ZNF100, RBL1, ARPC4, SDCBP2, G6PC3, CDKN2D, CFAP126,
HBP1, KBTBD6, SLFN5, PFKFB3, PPID, DUSP11, MALT1, ZFAT, H2BC12, NDRG1, THAP5, MDM4, TRMT2A, PKP1, GSTA4, PHC2, RAPGEF6, TM4SF1, QRICH1, PGM3, GDF9, NTRK2, SRSF3, FEM1A, CBX3,
DSTN, ZFYVE1, PRPF8, MFSD8, RAET1E, TTC21B, LNPK, RORC, BAX, KLF4, PRDM1, CXCL8, MKS1, S100A13, ITSN1, TUBA1C, UBXN8, GBP3, JMJD1C, PPP1R15A, FANCM, ANAPC15, GBF1, CACTIN, HAUS8,
VTA1, CHPF, RMI2, SLC9B1, CNST, DHX40, KIAA1217, NEMP1, IFT46, NMT1, TESK2, CFAP20, RIC8B, STAG1, NOTCH2, PRMT1, PRKCSH, SLPI, H2BC5, IRGQ, BTG1, SNRPE, NCBP2AS2, TGOLN2, PPAT,
SPRED2, RFX3, ORC2, HEXIM1, ZSWIM8, CCNK, PHF8, PER1, TBC1D17, LTBP1, RPL35, METTL25, ADK, SNRNP70, SNAP23, HSCB, FDPS, TASOR, MYO1B, IL20RA, PDSS1, RALBP1, VPS50, SLC14A2, NDUFV2,
CDCA7L, POLK, MEIKIN, EID2, ZNF394, KLF9, CEP350, PIGT, CNOT3, CAB39L, RCAN1, ZC3H10, ZNF48, GTF2A1, PFKP, UBE2I, RNPS1, ZDHHC14, PTRH2, VPS13D, TMBIM6, LRRC8A, LLGL2, FAM120A, ZNF226,
CLN6, LRRC37A3, DCAF4, UBAP2, PIK3AP1, ZNF487, KEAP1, PPP1R21, CCK, ZNF233, PGD, DAZAP1, TSPAN31, PBOV1, TUBE1, CDIPT, PSMD7, ARHGAP11B, ZMIZ1, CMIP, CCNL1, WDR77, HMGN4, TBXAS1, CLDN25,
SMDT1, PRKCE, SCML1, ING4, ABL1, SHISA5, NHSL1, SLC37A4, SUN2, SELENBP1, GABPB2, AURKAIP1, ARFIP1, DAAM1, TRMT61A, NBR1, RFC2, SREBF2, GPR108, MAFF, DOT1L, USF1, LIG1, PIK3CA, EEF1D,
ZSCAN18, CITED2, RAB1A, SVIL, RNF44, POLR2A, SLC7A11, MEGF8, TYW1, TPD52L2, DUT, IMP4, SACM1L, ASF1A, STAT2, STRN, PDE4D, HILPDA, EIF5A, SELENOT, SEMA4B, MACROD1, VPS51, RPS27L, MARCHF8,
TMEM144, ADAMTS18, ENSA, ESRP1, TMED10, EGFR, FKBPL, WARS2, FAM220A, TXNDC11, QTRT2, AP4B1, RPL9, ATG16L2, RAB6A, TNRC6A, RETSAT, CORO2A, PPIB, CDHR3, H4C8, DUS3L, WBP1L, H2BC18, CNOT6,
DHX36, ZNF232, CAST, KHSRP, PRR3, TTC39A, CDK11A, AMTN, NOSIP, SEC24D, MTAP, RANBP9, LPIN3, PDAP1, NUPR1, TXNIP, PPP2R5C, HNRNPH2, OGA, BCL6, RNF181, BNIP2, ZBTB5, ATP9B, HERC5,
WHR1, GABPA, HNRNPH1, ZNF799, CHIC2, SESN3, TANC1, MUC1, RUNX1, AGBL5, PHYH, LIMA1, TNFAIP1, MIF, SLC36A1, CYP20A1, TXNL4B, RNF39, DIPK2B, GLS, ZNF260, HDGFL2, ADAT2, VMA22, USP54,
WASHC2C, CACFD1, MAF1, IPO11, ARF4, SLC35E2B, APLP2, EIPR1, GUK1, SORBS3, TTLL6, ZNF585A, DDR1, DNM2, FAF2, EIF2AK3, SMIM29, BRD2, KDM4C, NIPA2

Study: PMID:26457646
